# inositol hexakisphosphate 5-kinase activity

Organism: Homo sapiens
Source: Gene Ontology annotations
Aspect: molecular function
Evidence codes: EXP inferred from experiment; IDA direct assay; IEA electronic annotation; ISS sequence or structural similarity

Catalysis of the reaction: 1D-myo-inositol hexakisphosphate + ATP = 5-diphospho-1D-myo-inositol 1,2,3,4,6-pentakisphosphate + ADP.

Genes annotated directly (5):
- IP6K3 (inositol hexakisphosphate kinase 3): enables, IEA
- PPIP5K2 (diphosphoinositol pentakisphosphate kinase 2): enables, ISS
- IP6K2 (inositol hexakisphosphate kinase 2): enables, EXP PMID:10574768; IDA PMID:30624931; IEA
- IP6K1 (inositol hexakisphosphate kinase 1): enables, IEA
- PPIP5K1 (diphosphoinositol pentakisphosphate kinase 1): enables, IDA PMID:17412958

Identifier: GO:0000832
Synonyms: ATP:1D-myo-inositol-hexakisphosphate 5-phosphotransferase activity
Parent terms: is a inositol hexakisphosphate kinase activity
